Set: maintenance of gastrointestinal epithelium
Species: Homo sapiens
Database: Harmonizome dataset GO Biological Process Annotations 2023
Description: Protection of epithelial surfaces of the gastrointestinal tract from proteolytic and caustic digestive agents. (Gene Ontology, GO_0030277)
Link: http://amigo.geneontology.org/amigo/term/GO_0030277
Set type: biological process
Association: gene-biological process associations from curated gene annotations
Measurement: association by literature curation

Genes (19):
- CRACD (capping protein inhibiting regulator of actin dynamics)
- IL10RA (interleukin 10 receptor subunit alpha)
- INAVA (innate immunity activator)
- MUC13 (mucin 13, cell surface associated)
- MUC2 (mucin 2, oligomeric mucus/gel-forming)
- MUC4 (mucin 4, cell surface associated)
- MUC6 (mucin 6, oligomeric mucus/gel-forming (gene/pseudogene))
- NOD2 (nucleotide binding oligomerization domain containing 2)
- PBLD (phenazine biosynthesis like protein domain containing)
- POLR2D (RNA polymerase II subunit D)
- SERPINA3 (serpin family A member 3)
- SOX9 (SRY-box transcription factor 9)
- STRAP (serine/threonine kinase receptor associated protein)
- TFF1 (trefoil factor 1)
- TFF2 (trefoil factor 2)
- TFF3 (trefoil factor 3)
- TLR4 (toll like receptor 4)
- TLR9 (toll like receptor 9)
- VSIG1 (V-set and immunoglobulin domain containing 1)
